GO term: positive regulation of macrophage derived foam cell differentiation
Species: Macaca mulatta
Database: Gene Ontology annotations
Description: Any process that increases the rate, frequency or extent of macrophage derived foam cell differentiation. Macrophage derived foam cell differentiation is the process in which a macrophage acquires the specialized features of a foam cell. A foam cell is a type of cell containing lipids in small vacuoles and typically seen in atherosclerotic lesions, as well as other conditions.
Identifier: GO:0010744
Parent terms: is a regulation of macrophage derived foam cell differentiation; is a positive regulation of cell differentiation
Regulates: positively regulates macrophage derived foam cell differentiation
Aspect: biological process
Evidence codes: IEA electronic annotation

Genes annotated directly: involved in, IEA (16):
AGT, AGTR1, APOB, CD36, CSF1, CSF2, IL18, IL1B, LPL, MAPK9, MSR1, NFKB1, PF4, PLA2G3, PRKCH, TNF
